Organism: Mus musculus
Source: Mouse Genome Informatics, Mammalian Phenotype annotations of single-gene genotypes

Genes whose perturbation gives this phenotype (2):
- Svbp (small vasohibin binding protein): Svbp<em1Mjom>/Svbp<em1Mjom> PMID:31363758
- Trappc9 (trafficking protein particle complex 9): Trappc9<tm1a(EUCOMM)Wtsi>/Trappc9<tm1a(EUCOMM)Wtsi> PMID:32877400

Phenotype: decreased hippocampal fimbria size
reduced size of the flattened band of efferent fibers arising from the subiculum and medial border of the hippocampus, which then thickens to form the fornix and fibers of the hippocampal commissure
Identifier: MP:0012466
Synonyms: reduced hippocampal fimbria; reduced hippocampal fimbria size
Parent terms: is a abnormal hippocampal fimbria morphology
